# Dyslipidemias

Organism: Homo sapiens
Source: miEAA, MNDR precursor

microRNAs (552):
hsa-mir-1302-2, hsa-mir-195, hsa-mir-449b, hsa-let-7a-3, hsa-mir-617, hsa-mir-205, hsa-mir-582, hsa-mir-29c, hsa-mir-371a, hsa-mir-34c, hsa-mir-422a, hsa-mir-103b-1, hsa-mir-520c, hsa-mir-3940, hsa-mir-450b, hsa-mir-548d-2, hsa-mir-146b, hsa-mir-320a, hsa-mir-520a, hsa-mir-3151, hsa-mir-26a-2, hsa-mir-30b, hsa-mir-935, hsa-mir-320b-2, hsa-mir-500b,
hsa-mir-181a-2, hsa-mir-520e, hsa-mir-507, hsa-mir-29b-1, hsa-mir-30e, hsa-mir-612, hsa-mir-505, hsa-mir-3130-2, hsa-mir-346, hsa-mir-151a, hsa-mir-595, hsa-mir-509-2, hsa-mir-208a, hsa-mir-7-1, hsa-mir-106b, hsa-mir-433, hsa-mir-193b, hsa-mir-1273c, hsa-mir-513c, hsa-mir-1245b, hsa-mir-126, hsa-mir-611, hsa-let-7a-2, hsa-mir-124-1, hsa-mir-873,
hsa-mir-103b-2, hsa-mir-488, hsa-mir-33a, hsa-mir-206, hsa-mir-1266, hsa-mir-320d-1, hsa-mir-30c-1, hsa-mir-4257, hsa-mir-128-2, hsa-mir-191, hsa-mir-98, hsa-mir-124-3, hsa-mir-1-2, hsa-mir-183, hsa-mir-567, hsa-mir-1471, hsa-mir-522, hsa-mir-367, hsa-mir-516a-2, hsa-mir-1909, hsa-mir-324, hsa-mir-107, hsa-mir-1302-5, hsa-mir-155, hsa-mir-646,
hsa-mir-329-1, hsa-mir-551a, hsa-mir-181d, hsa-mir-100, hsa-mir-1297, hsa-mir-320c-2, hsa-mir-328, hsa-mir-501, hsa-mir-362, hsa-mir-629, hsa-mir-521-1, hsa-mir-510, hsa-mir-27a, hsa-mir-138-1, hsa-mir-765, hsa-mir-125b-2, hsa-mir-212, hsa-mir-18a, hsa-mir-1229, hsa-mir-608, hsa-mir-129-2, hsa-mir-502, hsa-mir-137, hsa-mir-325, hsa-mir-28,
hsa-mir-301a, hsa-mir-1228, hsa-mir-3186, hsa-mir-30c-2, hsa-mir-1302-3, hsa-mir-199a-2, hsa-mir-605, hsa-mir-203a, hsa-mir-25, hsa-mir-509-1, hsa-mir-561, hsa-mir-92a-1, hsa-mir-512-2, hsa-mir-423, hsa-mir-652, hsa-mir-181b-2, hsa-mir-489, hsa-mir-509-3, hsa-mir-16-1, hsa-mir-657, hsa-mir-101-2, hsa-mir-378d-1, hsa-mir-378h, hsa-mir-1302-4, hsa-mir-199b,
hsa-mir-216a, hsa-mir-132, hsa-mir-654, hsa-mir-601, hsa-mir-3163, hsa-mir-429, hsa-mir-9-2, hsa-mir-200b, hsa-mir-574, hsa-mir-621, hsa-mir-514a-3, hsa-mir-498, hsa-mir-384, hsa-mir-1233-2, hsa-mir-659, hsa-mir-484, hsa-mir-432, hsa-mir-143, hsa-mir-345, hsa-mir-134, hsa-mir-658, hsa-mir-590, hsa-mir-302a, hsa-mir-320c-1, hsa-mir-29b-2,
hsa-mir-539, hsa-mir-548a-3, hsa-mir-18b, hsa-mir-218-2, hsa-mir-326, hsa-mir-374a, hsa-mir-944, hsa-mir-376c, hsa-mir-483, hsa-mir-193a, hsa-mir-21, hsa-mir-518a-1, hsa-mir-383, hsa-mir-711, hsa-mir-378d-2, hsa-mir-145, hsa-mir-376a-1, hsa-mir-614, hsa-mir-224, hsa-mir-662, hsa-mir-144, hsa-mir-302f, hsa-mir-508, hsa-mir-217, hsa-mir-526a-1,
hsa-mir-194-2, hsa-mir-933, hsa-mir-1302-7, hsa-mir-141, hsa-mir-600, hsa-mir-1179, hsa-mir-218-1, hsa-mir-503, hsa-mir-3179-1, hsa-mir-1286, hsa-mir-760, hsa-mir-214, hsa-mir-2110, hsa-mir-513b, hsa-mir-520f, hsa-mir-182, hsa-mir-15b, hsa-mir-758, hsa-mir-520h, hsa-mir-486-1, hsa-mir-1183, hsa-mir-454, hsa-mir-513a-1, hsa-mir-222, hsa-mir-885,
hsa-mir-640, hsa-mir-493, hsa-mir-196a-1, hsa-mir-1305, hsa-mir-718, hsa-mir-186, hsa-mir-663a, hsa-mir-571, hsa-mir-1260a, hsa-mir-31, hsa-mir-190b, hsa-mir-147a, hsa-mir-449c, hsa-let-7i, hsa-mir-320e, hsa-mir-552, hsa-mir-577, hsa-mir-181a-1, hsa-mir-99a, hsa-mir-23b, hsa-mir-140, hsa-mir-20a, hsa-mir-22, hsa-mir-409, hsa-mir-26a-1,
hsa-mir-650, hsa-mir-520b, hsa-mir-487a, hsa-mir-642a, hsa-mir-378i, hsa-let-7f-2, hsa-mir-152, hsa-mir-382, hsa-mir-518e, hsa-mir-448, hsa-mir-630, hsa-mir-17, hsa-mir-570, hsa-mir-520g, hsa-mir-185, hsa-mir-1915, hsa-mir-922, hsa-mir-124-2, hsa-mir-941-4, hsa-mir-1246, hsa-mir-1184-1, hsa-mir-19b-2, hsa-mir-340, hsa-mir-527, hsa-mir-331,
hsa-mir-30a, hsa-mir-506, hsa-mir-122, hsa-mir-20b, hsa-mir-24-1, hsa-mir-202, hsa-mir-648, hsa-mir-519d, hsa-mir-302d, hsa-mir-524, hsa-mir-1972-1, hsa-mir-187, hsa-mir-29a, hsa-mir-320d-2, hsa-mir-425, hsa-mir-1233-1, hsa-mir-641, hsa-mir-1-1, hsa-mir-133a-2, hsa-mir-519e, hsa-mir-518a-2, hsa-mir-105-2, hsa-mir-627, hsa-mir-1299, hsa-mir-200a,
hsa-mir-548b, hsa-mir-133a-1, hsa-mir-188, hsa-mir-135a-1, hsa-mir-7-2, hsa-mir-1258, hsa-mir-769, hsa-mir-376a-2, hsa-mir-550b-1, hsa-mir-378e, hsa-mir-93, hsa-mir-495, hsa-mir-598, hsa-mir-373, hsa-mir-151b, hsa-mir-103a-2, hsa-mir-196a-2, hsa-mir-599, hsa-mir-1469, hsa-mir-298, hsa-mir-603, hsa-mir-1302-1, hsa-mir-339, hsa-mir-372, hsa-mir-485,
hsa-mir-204, hsa-let-7f-1, hsa-mir-149, hsa-mir-499a, hsa-mir-615, hsa-mir-378b, hsa-mir-557, hsa-let-7e, hsa-mir-127, hsa-mir-532, hsa-mir-125a, hsa-mir-583, hsa-mir-523, hsa-mir-148a, hsa-mir-521-2, hsa-mir-526b, hsa-mir-636, hsa-mir-625, hsa-mir-520d, hsa-mir-210, hsa-mir-142, hsa-mir-92b, hsa-mir-519a-1, hsa-mir-361, hsa-mir-638,
hsa-mir-139, hsa-mir-542, hsa-mir-96, hsa-mir-517c, hsa-mir-147b, hsa-mir-452, hsa-mir-154, hsa-mir-671, hsa-let-7b, hsa-mir-16-2, hsa-mir-584, hsa-mir-766, hsa-mir-1287, hsa-mir-130a, hsa-mir-492, hsa-mir-635, hsa-mir-378f, hsa-mir-668, hsa-mir-500a, hsa-mir-3130-1, hsa-mir-1234, hsa-mir-942, hsa-mir-1180, hsa-let-7g, hsa-mir-135a-2,
hsa-mir-138-2, hsa-mir-1303, hsa-mir-148b, hsa-mir-299, hsa-mir-30d, hsa-mir-363, hsa-mir-128-1, hsa-mir-196b, hsa-mir-1275, hsa-mir-455, hsa-mir-1302-6, hsa-mir-1290, hsa-mir-301b, hsa-mir-1323, hsa-mir-490, hsa-mir-192, hsa-mir-591, hsa-mir-513a-2, hsa-mir-365b, hsa-mir-550b-2, hsa-mir-208b, hsa-mir-1256, hsa-mir-105-1, hsa-mir-550a-3, hsa-mir-589,
hsa-mir-2861, hsa-mir-518b, hsa-mir-548a-2, hsa-mir-2355, hsa-mir-550a-1, hsa-mir-23a, hsa-mir-297, hsa-mir-1207, hsa-mir-300, hsa-mir-125b-1, hsa-mir-1245a, hsa-mir-9-1, hsa-mir-1247, hsa-mir-211, hsa-mir-569, hsa-mir-376b, hsa-mir-544b, hsa-let-7c, hsa-mir-3179-2, hsa-mir-515-2, hsa-mir-3196, hsa-mir-633, hsa-mir-24-2, hsa-mir-200c, hsa-mir-9-3,
hsa-mir-593, hsa-mir-451a, hsa-mir-499b, hsa-mir-1285-1, hsa-mir-337, hsa-mir-146a, hsa-mir-103a-1, hsa-mir-7-3, hsa-mir-4306, hsa-mir-1224, hsa-mir-564, hsa-mir-223, hsa-mir-181c, hsa-mir-519c, hsa-mir-596, hsa-mir-101-1, hsa-mir-516b-1, hsa-mir-516b-2, hsa-mir-370, hsa-mir-519a-2, hsa-mir-514a-1, hsa-mir-1227, hsa-mir-424, hsa-mir-449a, hsa-mir-451b,
hsa-mir-338, hsa-mir-548d-1, hsa-mir-675, hsa-mir-378g, hsa-mir-335, hsa-mir-511, hsa-mir-221, hsa-mir-708, hsa-mir-1249, hsa-mir-136, hsa-mir-874, hsa-mir-320b-1, hsa-mir-342, hsa-mir-1302-8, hsa-mir-129-1, hsa-mir-215, hsa-mir-504, hsa-mir-3148, hsa-mir-323b, hsa-mir-32, hsa-mir-302b, hsa-mir-1202, hsa-mir-10a, hsa-mir-602, hsa-mir-744,
hsa-mir-15a, hsa-mir-514a-2, hsa-mir-135b, hsa-mir-515-1, hsa-mir-1322, hsa-mir-938, hsa-mir-525, hsa-mir-1271, hsa-mir-655, hsa-mir-130b, hsa-mir-518c, hsa-mir-199a-1, hsa-mir-133b, hsa-mir-10b, hsa-mir-548c, hsa-mir-512-1, hsa-mir-19b-1, hsa-mir-1231, hsa-mir-517a, hsa-mir-1181, hsa-mir-1285-2, hsa-mir-516a-1, hsa-mir-411, hsa-mir-450a-2, hsa-mir-1301,
hsa-mir-153-1, hsa-mir-302c, hsa-mir-153-2, hsa-mir-194-1, hsa-mir-548a-1, hsa-mir-624, hsa-mir-377, hsa-mir-642b, hsa-mir-379, hsa-mir-660, hsa-mir-375, hsa-mir-494, hsa-mir-1236, hsa-mir-92a-2, hsa-mir-491, hsa-mir-664a, hsa-mir-95, hsa-mir-27b, hsa-mir-421, hsa-mir-150, hsa-mir-378c, hsa-mir-296, hsa-mir-663b, hsa-mir-518f, hsa-mir-544a,
hsa-mir-550a-2, hsa-mir-99b, hsa-mir-610, hsa-mir-519b, hsa-mir-302e, hsa-mir-323a, hsa-mir-34a, hsa-mir-1827, hsa-mir-632, hsa-mir-1293, hsa-mir-365a, hsa-mir-619, hsa-mir-369, hsa-mir-330, hsa-mir-622, hsa-mir-329-2, hsa-mir-647, hsa-mir-450a-1, hsa-mir-197, hsa-let-7d, hsa-mir-181b-1, hsa-let-7a-1, hsa-mir-190a, hsa-mir-592, hsa-mir-184,
hsa-mir-526a-2, hsa-mir-3179-3, hsa-mir-637, hsa-mir-198, hsa-mir-431, hsa-mir-661, hsa-mir-941-3, hsa-mir-19a, hsa-mir-572, hsa-mir-33b, hsa-mir-374b, hsa-mir-487b, hsa-mir-410, hsa-mir-941-1, hsa-mir-545, hsa-mir-628, hsa-mir-616, hsa-mir-1296, hsa-mir-381, hsa-mir-575, hsa-mir-497, hsa-mir-216b, hsa-mir-106a, hsa-mir-34b, hsa-mir-378a,
hsa-mir-767, hsa-mir-26b
